negative regulation of amyloid fibril formation (GO:1905907)
Mus musculus, miEAA, GO Annotations indirect mature

microRNAs (12):
- mmu-miR-34a-5p
- mmu-miR-15a-5p
- mmu-miR-149-5p
- mmu-miR-340-5p
- mmu-miR-301b-3p
- mmu-miR-3090-3p
- mmu-miR-26a-5p
- mmu-miR-19b-3p
- mmu-miR-345-3p
- mmu-miR-1941-5p
- mmu-miR-223-3p
- mmu-miR-9-5p
